WP_PKC_GAMMA_CALCIUM_SIGNALING_IN_ATAXIA
Homo sapiens, MSigDB 2026.2.Hs, WikiPathways

PKC gamma calcium signaling in ataxia

Exact source: WP4760

Members (22):
PLCB4 PLCB2 TRPC3 PDK1 PLCB1 GRIA3 GNA15 GNAQ CA8 GNA11 GRIA4 GRIA2 ITPR1 HOMER3 PRKCG GRM1 GNA14 GRIA1 ATP2B2 PLCB3 RYR3 CACNA1A
